# hexocyclium

Organism: Homo sapiens
Source: DrugCentral

Targets (5):
- CHRM4 (cholinergic receptor muscarinic 4): antagonist; pKi 8.3; gpcr
- CHRM2 (cholinergic receptor muscarinic 2): antagonist; pKi 7.6; gpcr
- CHRM5 (cholinergic receptor muscarinic 5): antagonist; pKi 8.4; gpcr
- CHRM3 (cholinergic receptor muscarinic 3): antagonist; mechanism of action; pKi 8.9; gpcr
- CHRM1 (cholinergic receptor muscarinic 1): antagonist; mechanism of action; gpcr
